SS18L2
Homo sapiens, miEAA, NPInter mature

microRNAs (12):
- hsa-miR-1197
- hsa-miR-1229-3p
- hsa-miR-150-3p
- hsa-miR-216a-3p
- hsa-miR-29b-1-5p
- hsa-miR-3144-3p
- hsa-miR-4274
- hsa-miR-548n
- hsa-miR-570-3p
- hsa-miR-873-5p
- hsa-miR-877-3p
- hsa-miR-935
